Disease: lethal congenital contracture syndrome 8
Species: Rattus norvegicus
Database: Rat Genome Database disease ontology annotations
Description: A lethal congenital contracture syndrome characterized by congenital distal joint contractures, reduced fetal movements, and severe motor paralysis leading to death early in the neonatal period that has material basis in homozygous or compound heterozygous mutation in the ADCY6 gene on chromosome 12q13.
Identifier: DOID:0061264
Synonyms: ADCY6-RELATED CONDITION; LCCS8
Parent terms: is a lethal congenital contracture syndrome
Evidence codes: ISO sequence orthology

Genes annotated directly (1):
- Adcy6 (adenylate cyclase 6): ISO from OMIM; ISO from ClinVar PMID:25741868
